# PD089686

Organism: Homo sapiens
Source: Probes & Drugs

Targets (11):
- CHRNA1 (cholinergic receptor nicotinic alpha 1 subunit): cellular pActivity 8.01
- CHRNA3 (cholinergic receptor nicotinic alpha 3 subunit): cellular pActivity 8.17
- CHRNA4 (cholinergic receptor nicotinic alpha 4 subunit): cellular pActivity 7.54
- CHRNB1 (cholinergic receptor nicotinic beta 1 subunit): cellular pActivity 8.01
- CHRNB2 (cholinergic receptor nicotinic beta 2 subunit): cellular pActivity 7.54
- CHRNB4 (cholinergic receptor nicotinic beta 4 subunit): cellular pActivity 7.92
- CHRND (cholinergic receptor nicotinic delta subunit): cellular pActivity 8.01
- CHRNG (cholinergic receptor nicotinic gamma subunit): cellular pActivity 8.01
- SLC6A2 (solute carrier family 6 member 2): cellular pActivity 5.68
- SLC6A3 (solute carrier family 6 member 3): cellular pActivity 6.45
- SLC6A4 (solute carrier family 6 member 4): cellular pActivity 5.44
